Organism: Homo sapiens
Source: ChEA3 tissue library, retina
Content: genes co-expressed with the factor in samples of this tissue

Co-expressed genes (300):
SP2, RIPOR1, POM121, MGRN1, POLR2A, NUP214, PHF12, ATN1, MNT, POM121C, R3HDM2, SLC41A1, EP300, CABLES2, LDOC1, KCTD13, RTL8A, MTATP6P1, CAMTA2, CLIP3, MRTFA, MBD6, PRR14, CDR1, ZNF385A,
GNG13, ATP6V0C, FAM193A, STXBP1, RAB7A, RAB3A, SETD1B, HIVEP3, EPB41L1, GSK3A, ARID1A, ATP11A, RNF111, SUSD6, NR1D1, NCOA6, SYVN1, HNRNPUL1, PRRT1, TMEM127, SIN3A, ZNF592, PRR12, VAMP2, GNAO1,
FBRS, TERF2, DUSP8, BICRA, KDM6B, PDE4A, F8A1, SYN1, TPBGL, RERE, MECP2, ANKRD34A, CHERP, TBC1D17, NAT16, RTP5, CTIF, PCIF1, SAP130, ZNF467, BRD4, CCDC92, ATXN2L, CDK5R2, LSM12,
STX1B, MLLT6, NOL4L, ZSWIM4, INPP5J, GRINA, PACS1, WIPF2, MEF2D, PRPF8, ATP6V0A1, PANX2, CFAP77, MYPOP, SLC17A7, LINGO1, DCTN1, SLC25A44, RPRD2, SCAF4, AL034550.1, CALM3, CX3CL1, HIPK2, ATP1B2,
YLPM1, NCOR1, RASGRF1, DBNDD1, TAB3, TESK1, MT-ND5, WNK2, GORASP2, EPS15L1, MAP4, CNOT3, GRIN1, PRR36, GPS2, RAB4B, ATXN2, RAB11B, HCN2, KLC2, IQSEC1, GPATCH8, YPEL3, MAPK8IP2, RTBDN,
CAMK2N2, CACNG2, NCDN, FEV, PCSK1N, MARK4, TOB2, ASXL2, HAPLN4, MT-ATP8, AC107982.4, CRTC3, KMT2D, CDIP1, TOX4, TLE5, TRAPPC1, ZNF444, KCNC1, TLCD3B, SOX12, UBALD1, DRD4, INAFM1, BCAN,
ATP13A2, ZBTB7A, BCOR, CORO2B, C1QL1, HCFC1, DUSP3, PCDHGC4, TBC1D25, OCEL1, CACNG3, DLGAP4, TRAC, WDTC1, GBF1, ZER1, CALY, ZNF865, TOM1L2, LMTK3, BICRAL, SMG7, ACHE, HSPB6, MON1B,
GSC2, RDH8, NFIC, RP11-123K3.4, SIPA1L3, SLC45A1, LGI3, SCRT1, SAXO5, KAT7, CREBBP, ATP5PF, COX10, MDC1, GRIN2C, UNC5A, MT1F, PLBD2, SYT3, ARHGAP44, HIRIP3, ABCG4, DYNLRB1, CEND1, ARHGAP32,
MAP2K7, MLLT1, FYCO1, DMWD, RP11-624J6.2, AC243587.1, HMGN2P5, ATP5F1D, ZNF71, AP3D1, ZDHHC19, FBXL16, UBE2M, SNCB, SPATA2, ASPDH, SIK3, LSM12P1, FAM120B, SYNGR3, SEPTIN1, FAM117A, BID, KLF16, U2AF1,
CNNM1, DRD2, LHPP, HIPK4, C19orf81, KMT2B, PRKCA, RP11-169I9.2, OSBPL2, WBP2, RTL8C, TCEA2, PALM3, ZNF362, TMEM59L, NIPAL3, ACOT7, SETD1A, SF3A1, VPS4A, CLEC2L, WIPF3, AAK1, FIZ1, MAP1A,
PCBP3, RGS7BP, RAP1GAP, AFF1, ZNF580, C2CD2, ADGRL1, ABTB1, MAPK8IP3, F8A3, GIPC3, JUND, SHANK1, PPP2R5B, C1QL2, ANKRD13B, SMIM45, MINK1, SMIM29, GAREM1, SLC25A23, TRAJ49, FAM219A, SULT4A1, ARHGEF11,
OR13J1, RP11-291L22.9, DIRAS1, PVALB, GNAS, ANKRD54, CHRNA2, PRDM2, SCRT2, KIF5A, ESS2, ANKRD24, CABP1, PIGZ, EPDR1, RTN2, ZNF414, MAP4K1, CCDC136, ABCA3, IQSEC3, KIF3C, SLC24A2, RPS15, DMTN

Transcription factor: SRCAP (Snf2 related CREBBP activator protein)
